Pathway: (deoxy)ribose phosphate degradation
Species: Mus musculus
Database: MouseCyc, ConsensusPathDB

Genes (10):
- Tymp (thymidine phosphorylase)
- Aicda (activation-induced cytidine deaminase)
- Upp1 (uridine phosphorylase 1)
- Cda (cytidine deaminase)
- Dera (deoxyribose-phosphate aldolase)
- Tktl1 (transketolase-like 1)
- Tktl2 (transketolase-like 2)
- Upp2 (uridine phosphorylase 2)
- Tkt (transketolase)
- Apobec1 (apolipoprotein B mRNA editing enzyme, catalytic polypeptide 1)
